# Endometriosis

Organism: Homo sapiens
Source: Enrichr library DisGeNET
Set type: genes associated with a disease
Resource: https://www.disgenet.org

Genes (748):
MIF CCNE2 DNMT3A DHRS11 BEND5 CYP2B6 SFRP1 TPT1 TLR4 AREG MIR200A SPHKAP TXN CXCL10 ACTB PRLR TNFAIP6 NR4A1 SCGB3A1 HP HSPA4 CDK1 MS4A1 ARID1A ADIPOQ
HSD17B1 CDKN3 S1PR1 HSD17B7 CKS1BP7 PPP2R1A HSD17B13 MED16 MMP13 F2RL1 VEZT LEP XRCC1 RORB MAOB TCF3 CDKN2B CRMP1 RXFP1 BMPR1B HGF CDKN2B-AS1 IGF1 CRABP2 MSC
IL7R MED1 HSD17B3 ACTN4 GNRHR B2M GSTP1 DUSP2 MMP12 GREM1 ENDO1 PAK1 ANO4 CNR1 ACP1 MIR20A SLC6A4 PTN FLT1 MIR210 CDH3 PTGS2 CCR5 SELENOP USF2
AHR PRRT2 CXCL12 SLC2A1 NTF3 PLCB4 DPP6 HLA-DRA IRS2 NR2F2 PAX2 GJB2 CYP1B1 CNIH3 SLC2A3 CLDN3 SDC1 CDC42 MST1R CYP19A1 GPNMB CD36 MMP2 NBR1 CLOCK
PIK3CB SLC40A1 CALHM3 NTRK2 HLA-DPB1 AGTR1 IL12RB1 EGF IHH S100A6 BCL2 NCOA1 FASLG AKR1C2 EIF1 ETS1 MTOR SMPDL3A CDKN1B IL17A BSG APEX1 HES5 CCR2 CRHR1
ZHX2 CDKN2A SULF2 NOS3 CDH15 PGR PF4 TXNIP VCAM1 CDK6 PDIA3 MME ITGB1 ZNRD2 GH1 CX3CL1 POLE NEFM ESR2 CFI GSTT1 KIR2DS1 EGR1 TGFB2 FOS
ITGA5 SMAD2 PLCD3 IAPP NRP1 HEY1 ALOX15 CKS1B CIB1 DUSP1 OPRM1 MMP14 LAMB1 DDX5 TRH ITGB3 SHC1 FGA FSHB LGALS4 PAEP AKAP13 AR GDF3 CYB5A
DCSTAMP C1R TNFRSF21 ZFP42 RELA STAT3 MIR451A HPGD COPS2 CALD1 TIMP1 AHRR MAPK3 FMO2 UST FEN1 UTS2 CSF1R TMT1A FKBP4 NTRK3 C9 DLL4 TOB1 IL15
ZNF217 KIR3DL1 CREB3L1 CDH1 MED4 SLC52A1 SOD2 PLAU NR3C2 CD82 FAM180A POLDIP2 PLK1 MIRLET7D ACTN1 NPTX2 STS PR@ RHOJ CDC6 SOX2 HOXA11 SELL KIR2DS5 UTRN
CCR9 FSHR FOXP3 RBPJ CTNNB1 ANKH RARB CXCR2 ABCB6 GPX3 KLRK1 PSMD9 PIK3CD BNC2 SERPINF1 SRD5A1 MAP2K7 TP53 NR2F6 CLCN3 SFRP4 NFKBIA SPARCL1 BAX VTN
NR3C1 FGFR2 TNFSF10 MIR10B FBN1 CCL5 NFE2L2 HIF1A LINC00261 P2RX3 CRIPTO RNU1-4 RETN ERRFI1 CCN2 THRA ISG20 HOXA13 GORASP1 NUDT6 PGF TNFRSF1A IFIT1 GHRH NR2C1
TERT FST SLC20A1 TGFB1I1 SLC1A1 UCN2 AKR1B1 STAR PLXNC1 CYP17A1 EPHB2 VEGFA LHB NSD2 PROK1 IL1B MMP9 CADM1 MAP3K4 LRRK2 MRC1 IL2RB NR1I2 SNCG IL1R2
XRCC4 MIR145 IGFBP6 INSR IL16 CLDN1 BTF3P11 ALB ANKRD1 SLC16A6 IL1A HLA-DRB1 HPSE LTA CA2 LGALS9 MTA2 CCL2 CFD ELAVL1 ANXA1 IFI27 BIRC2 CEBPA YWHAZ
LGR5 PHB1 BCL2L1 TAGLN DNMT1 EBAG9 SGPP1 GREB1 LPAR3 ATM SUCLG2 MUC4 SST HNRNPA3P1 C5 AKR1C3 MMP1 TMED7-TICAM2 ENO1 MLH1 PRL GC THOC6 MIR542 LMOD1
TEK PTGER2 CHD5 HBEGF TICAM2 APOE PAK4 AGBL4 KRAS SH2D1A CCR1 UCN GRAP2 BECN1 BRCA2 CD68 AQP5 TGFB1 MED17 SCN11A TLR3 HOXA10 ASTN2 DNMT3B HDAC2
IL2 HMGA2 MYLIP ITGB8 CXCL8 IL1R1 TET1 CCL21 CYP2C19 POTEF IDO1 CYP1A2 YAP1 FOXD3 FOXP2 TRPV1 TMED7 MDK CCDC170 FGF1 HPGDS PAX8 KIR2DL3 NR1D2 HMGA1
NOTCH1 SLPI CHST3 DCLRE1C F3 HSPD1 STC2 CYP11A1 CXCL5 MSMB S100A4 ESR1 CCNB1 CFL1 CCN1 AMH IGFBP3 FGF2 ANGPT2 FN1 IL1RN EZR PIK3CG KLF9 PVR
CRHR2 BDNF SYP STAT6 UCN3 MIR126 CCL17 NECTIN1 ABI3BP PPARG RNF19A PGR-AS1 EMX2 AKR1C1 MIR21 HSD3B1 ANXA2 CSF1 MST1 FGD6 ENPP1 C2 CYP1A1 IFNG CD44
MAPK8 NECTIN4 PF4V1 FOXO1 VCAN TNC GHRHR PDGFRA CAT PPP1R2C MT-CO2 JUN MIR135B CXCR1 CARM1 SMAD3 EPO CDC73 UTF1 MIRLET7B TRO GABPA NTF4 VEGFC DRD2
KITLG MUC1 NDNF MMP3 KLRC4-KLRK1 PLA2G2A NEDD4L MIR122 HS3ST3B1 NCAM1 SLC22A23 IL33 TERF1 POLD1 F2R RASL11A KIR3DL2 HSD11B2 MIR22 SEMA3C CCNA2 NECTIN3 MTA1 CCL1 MIR17
GJA1 WT1 MAPK14 HSD3B2 SYNE1 GPER1 VDR SALL4 AHSA1 STIP1 KLRC1 TIMP2 CDX1 TBPL2 SRR IMPA2 DIO2 EIF4EBP1 LTF SLC7A8 RNASE3 TNF LMLN PLG GSTM1
MED14 BMS1 PPARGC1A ERBB2 DNM1L ABCC4 DKK1 AGR2 SRD5A2 GRIN2D ITGB3BP INHBE NR5A1 SLIT3 COMT LYN KIFAP3 CXCL1 LEFTY2 SLC33A1 DENR SKP2 MUC16 THBS1 ITGA2
SRC NOS2 BMP4 CD55 NCOA6 HOXB2 BMP7 RGS4 OLFM4 NR0B2 WNT7A APOA2 HSPA14 SYT1 MAGT1 CD226 INHA MAOA LOXL4 HSH2D LINC02210-CRHR1 TNFRSF11B SLC38A1 LPA DEPP1
SULT1E1 VAV1 PTEN MPO MAPK1 CRK RAF1 IL1RAP FGF9 LAMC3 SYNJ2 TNFRSF1B IL13 AMHR2 DCN IL4 MIR33B BIRC5 CLDN4 COL18A1 EPOR PIK3CA JAK1 AIF1 CREB1
LILRB2 LILRB1 NOTCH4 MIR200B CAB39L HK1 MAP2K1 GSTK1 ACTA2 L1CAM ERVW-1 POU5F1 FKBP5 TNFSF13B CCL14 PPP3CA FCRL3 SPP1 CTLA4 TMPRSS13 PHB2 SLCO6A1 KLF11 CD47 KDR
PTPN22 BRD2 RUNX1 PDGFA TACR1 COL1A1 ANGPT1 BIRC3 AQP2 GSTM2 GATA6 PPIG CRISPLD2 CYP26A1 AHSG PTGER4 ACE CAPN14 KRT20 SLC2A4 CRH KLF13 TGFBI TAC1 TET3
NFKB1 AIMP2 RB1 ARNT S1PR2 GATA2 NR2C2 AGTR2 HDAC1 BRAF AGT IL11 PTGFR PAPPA F2 NME1 HERC5 MET PLCB1 NAA16 NOS1 NTRK1 ANG WNT4 TACSTD2
IGFBP7 ROCK1 WNK1 INHBA CCR8 CSF2 AKT1 ITGAV IL10 DCTN6 TSLP MIR141 RBP1 WNT3A EGFR MEIS1 MSH6 IGF1R HMGB1 LGALS1 MAP2 HLA-G NCOR1 QRSL1 HNF1B
IGFBP1 MIR196B KIR2DL1 PTGES IL6 MSI1 CACNA1A ICAM1 CXCL14 SGPP2 ARHGAP28 CPM CXCR3 NAT2 OSR2 BRCA1 AXL GALT HSD17B2 RASGRP1 NQO1 CCL25 CCDC22 DAPK2 COL12A1
MAP1LC3B C3 PCNA SAG RASSF2 IFNGR1 CCL11 ABCC9 CCND1 IL37 BRD8 HLA-DQB1 PON1 NAALADL2 LEPR IL18 DICER1 CXCR4 DPP4 MMP7 PPARA SERPINE1 FBLN1
